Organism: Saccharomyces cerevisiae S288C
Source: Gene Ontology annotations
Aspect: cellular component
Evidence codes: IBA biological aspect of ancestor; IDA direct assay; IEA electronic annotation; IPI physical interaction

Genes annotated directly (5):
- RPD3 (histone deacetylase RPD3): part of, IDA PMID:16286007; IDA PMID:16286008; IPI PMID:17101441; IEA
- UME1 (Ume1p): part of, IDA PMID:16286007; IDA PMID:16286008; IPI PMID:17101441
- RCO1 (Rco1p): part of, IDA PMID:16286007; IDA PMID:16286008; IPI PMID:17101441; IBA
- EAF3 (Eaf3p): part of, IDA PMID:16286007; IDA PMID:16286008; IPI PMID:17101441; IBA
- SIN3 (transcriptional regulator SIN3): part of, IDA PMID:16286007; IDA PMID:16286008; IPI PMID:17101441

GO term: Rpd3S complex
A eukaryotically conserved histone deacetylase complex which deacetylates histones across gene coding regions. Composed of a catalytic histone deacetylase subunit, a chromodomain protein, a SIN3 family co-repressor, and a WD repeat protein (Clr6p, Alp13p, Pst2p, and Prw1p respectively in Schizosaccharomyces; Rpd3p, Sin3p, Ume1p, Rco1p and Eaf3 in Saccharomyces; homologs thereof in other species).
Identifier: GO:0032221
Synonyms: Clr6 histone deacetylase complex II; Clr6 histone deacetylase complex II'; Clr6-CII complex; Clr6S complex; Rpd3C(S); Rpd3S
Parent terms: is a Sin3-type complex
